# stem cells  HSC

Organism: Mus musculus
Source: Enrichr library Mouse Gene Atlas
Set type: genes expressed above or below average in a tissue or tissue sample
Resource: http://biogps.org/downloads/

Genes (186):
1700023H06Rik, 1810014B01Rik, 1810073O08Rik, 2310047K21Rik, 2810019C22Rik, 2810403D21Rik, 2900006B11Rik, 4732416N19Rik, 4921504P20Rik, 4930447I22Rik, 4930519G04Rik, 4930519L02Rik, 5730507A11Rik, 5830490A12Rik, 5930430O07Rik, 6030498E09Rik, 8430437N05Rik, 9030619P08Rik, 9430013L14Rik, 9430081I23Rik, 9430085L16Rik, 9630001P10Rik, A030001D16Rik, A130009I22Rik, A130078K24Rik,
AA407787, Adgrg1, Adgrl4, Akap13, Alms1, Ankrd10, Asb3, Atp2b4, Rad54l, AU015849, AU016916, Bcl7c, Brwd3, C030013G03Rik, C230021G24Rik, C77190, C85492, Cables1, Calcrl, Cpb2, Ccar1, Cct4, Cd47, Cdc26, Cdca7l,
Cep57l1, Cep68, Cgas, Cggbp1, Chmp7, Cnot1, D1Ertd704e, D430013B06RIK, D7Wsu130e, D930003E18Rik, Dcun1d1, Ddx31, Dnah11, Dnajc1, Dnmt1, Dnmt3b, Dntt, Dtl, Dtymk, Efcc1, Elf2, Enox2, Erg, Etv6, Exoc6,
Eya1, Fgf3, Flt3, Fmo2, Fos, Gcnt2, Gm10482, Heatr5a, Homez, Hoxa9, Igh-VJ558, Igkv1-117, Impa2, Ints7, Itgb3bp, Jun, Kansl1l, Kdm6a, Kif18a, Lekr1, LOC100503134, LOC100504029, LOC552911, Macroh2a1, Mc5r,
Mcm6, Mcm9, Mei4, Meis1, Mmrn1, Mpl, Mtf2, Mtrfr, Myct1, Mzt1, Nsmce4a, Ntpcr, Nucks1, Nucleolin, Ofa, Orc3, Otos, Pa2g4, Pabpn1l, Pals2, Panct1, Pcgf5, Phf14, Pih1d1, Plxna4os1,
Pole2, Prmt3, Pspc1, Rab5if, Rabgap1l, Ramp1, Rbm33, Repin1, Rnf168, Rpl15, Rpl21, Rprd1b, Sae1, Selp, Senp8, Serbp1, Sfpq, Rfc1, Slc22a3, Slc7a6os, Smarcb1, Smarcc1, Smc1a, Smc2, Smg6,
Snrpc, Sox4, Srsf3, Sucla2, Tatdn3, Tbc1d31, Thsd1, Tiam2, Tmem59, Tmprss3, Tmt1a, Tra2b, Trib2, Trub2, Tsn, Tubb4b, Ube2e3, Ube3d, Uchl5, Umps, Usp15, Vamp3, Vpreb1a, Wee1, Xpc,
Zfp1008, Zfp24, Zfp292, Zfp418, Zfp422, Zfp629, Zfp760, Zfp820, Zfp879, Zfp942, Zkscan8
